GO term: CD4-positive, alpha-beta T cell lineage commitment
Species: Canis lupus familiaris
Database: Gene Ontology annotations
Description: The process in which an immature T cell becomes committed to becoming a CD4-positive, alpha-beta T cell.
Identifier: GO:0043373
Synonyms: CD4-positive, alpha-beta T lymphocyte lineage commitment; CD4-positive, alpha-beta T-cell lineage commitment; CD4-positive, alpha-beta T-lymphocyte lineage commitment
Parent terms: is a alpha-beta T cell lineage commitment; is a CD4-positive or CD8-positive, alpha-beta T cell lineage commitment; part of CD4-positive, alpha-beta T cell differentiation
Child terms with annotated genes: T-helper cell lineage commitment (6); CD4-positive, CD25-positive, alpha-beta regulatory T cell lineage commitment (1)
Aspect: biological process
Evidence codes: IEA electronic annotation; ISS sequence or structural similarity

Genes annotated directly (2):
- CTSV (cathepsin V): involved in, ISS
- TOX (thymocyte selection associated high mobility group box): involved in, IEA

Further genes annotated to more specific terms (6):
TBX21 MTOR IL6 A0A8I3Q4C9 BATF LY9
